mmu-miR-490-3p
Mus musculus, Enrichr library miRTarBase 2017

Set type: experimentally supported targets of a microRNA
Resource: http://mirtarbase.mbc.nctu.edu.tw/

Genes (15):
C17ORF100 Nanog Ccdc157 Zfp689 C2cd2l Ncoa7 Lars2 Asxl2 Tmx4 Cops7b Mcc Scn2b Rasal2 Dqx1 Cd63
